GO term: regulation of cell-cell adhesion mediated by integrin
Species: Canis lupus familiaris
Database: Gene Ontology annotations
Description: Any process that modulates the frequency, rate, or extent of cell-cell adhesion mediated by integrin.
Identifier: GO:0033632
Synonyms: regulation of cell-cell adhesion mediated by integrin complex
Parent terms: is a regulation of cell-cell adhesion; is a regulation of cell adhesion mediated by integrin
Regulates: regulates cell-cell adhesion mediated by integrin
Child terms with annotated genes: negative regulation of cell-cell adhesion mediated by integrin (1); positive regulation of cell-cell adhesion mediated by integrin (3)
Aspect: biological process
Evidence codes: IBA biological aspect of ancestor; IEA electronic annotation

Genes annotated directly (2):
- FERMT3 (FERM domain containing kindlin 3): involved in, IBA; IEA
- ADA (adenosine deaminase): involved in, IEA

Further genes annotated to more specific terms (4):
- PIEZO1 (piezo type mechanosensitive ion channel component 1)
- PODXL (podocalyxin like)
- SKAP1 (src kinase associated phosphoprotein 1)
- WNK1 (WNK lysine deficient protein kinase 1)
